GOMF_INSULIN_LIKE_GROWTH_FACTOR_RECEPTOR_BINDING
Homo sapiens, MSigDB 2026.2.Hs, GO molecular function

insulin-like growth factor receptor binding

Exact source: GO:0005159

Members (16):
ARRB1 CREG1 CRK IGF1 IGF2 INS INSL4 INSR IRS1 PIK3R1 REN SHC1 SOCS1 SOCS2 YWHAG YWHAH
